Organism: Homo sapiens
Source: DisGeNET, all sources
Class: Disease or Syndrome

Score 0.1 to 0.3 (4):
- LAMP2 (lysosome associated membrane protein 2)
- SRP54 (signal recognition particle 54)
- SBDS (SBDS ribosome maturation factor)
- DNAJC21 (DnaJ heat shock protein family (Hsp40) member C21)

Score below 0.1, mostly text-mined (26):
CRP NPPB IL6 MMP9 TNNI3 BCL2 TSPO SERPING1 ACE DECR1 DUSP1 F10 GJA1 GLP1R MB NPPA PRKCA PRKCB MAPK8 SELE ST2 TGFB1 FGF23 FST PRRT2
MIR200A

Disease: Myocardial necrosis
UMLS: C1442837
